# ammonium transmembrane transport (GO:0072488)

Organism: Caenorhabditis elegans
Source: WormEnrichr library Coexpression Predicted GO Biological Process 2018
Set type: genes predicted for the term from their co-expression with genes already linked to it

Genes (195):
egl-23, haf-9, tom-1, prdh-1, R07E3.1, slc-36.2, dpyd-1, F32H5.1, nkb-1, nkb-3, unc-7, kcnl-2, vha-6, C14H10.3, gas-1, ctsa-2, egl-8, unc-64, vha-16, pcp-1, trk-1, ace-2, lgc-41, hif-1, unc-104,
kmo-1, ceh-18, haao-1, abhd-3.2, ida-1, cpz-2, Y16B4A.2, cal-4, pcp-4, mbl-1, cab-1, K02F3.2, Y32F6A.4, pgp-10, pah-1, flp-7, bar-1, pcp-2, mlc-1, dlk-1, snf-3, pept-1, slo-2, flp-18, snt-5,
itr-1, C18B2.5, gnrr-4, npr-28, asg-2, elo-2, dhp-1, egl-47, sulp-7, F54C9.7, nlp-1, B0303.11, bcat-1, lgc-50, bas-1, mgl-2, gba-1, plc-1, unc-13, pcp-3, C04E12.4, aldo-1, rhr-1, hxk-2, gar-2,
egl-10, asp-2, kin-16, aman-3, sdha-1, aagr-1, rab-3, R102.4, ctsa-4.1, pbo-4, unc-43, ckr-2, mrp-1, asb-2, F56F10.1, unc-58, gbb-1, dop-5, act-5, nspg-6, gpd-3, pgp-11, dhcr-24, acl-7, tax-6,
oatr-1, gcp-2.1, asp-5, catp-7, nlp-14, unc-18, unc-9, gcy-28, tmem-135, eat-4, unc-36, cpr-5, egl-21, kin-1, fut-8, haf-4, gpcp-1, tpa-1, vha-12, vha-20, cyp-33C9, csq-1, cccp-1, inx-16, dgk-1,
hpd-1, smp-2, avr-15, ctsa-3.1, lin-18, marc-5, spl-1, strt-10, srdh-1, pgp-3, pept-3, nep-2, K12H4.7, abts-3, pdfr-1, mlc-2, nhx-2, rbf-1, qui-1, C01B10.3, pde-3, gta-1, aat-5, dop-1, AC3.5,
lgc-56, mlt-7, lev-11, cdka-1, saeg-1, got-1.2, mans-2, mca-3, vha-4, vha-5, cept-1, eat-6, T16G12.1, twk-34, gpa-3, ncr-1, pgp-12, adt-2, kin-2, dop-2, klf-1, trak-1, K09E9.4, fbl-1, C31H5.6,
pde-4, aqp-7, pxl-1, pde-6, klu-2, F21D12.3, gtl-1, tdo-2, Y70G10A.3, ech-5, ptl-1, gpa-7, kcc-2, mec-1, gbb-2, gpd-2, ncx-4, camt-1, pde-1, apy-1
